COPI-coated vesicle membrane
Danio rerio, Gene Ontology annotations

The lipid bilayer surrounding a COPI-coated vesicle.

Identifier: GO:0030663
Synonyms: COPI coated vesicle membrane
Parent terms: is a Golgi-associated vesicle membrane; is a coated vesicle membrane; part of COPI-coated vesicle
Child terms with annotated genes: COPI vesicle coat (2)
Aspect: cellular component
Evidence codes: IEA electronic annotation; ISS sequence or structural similarity

Genes annotated directly (5):
- kdelr2a (KDEL endoplasmic reticulum protein retention receptor 2a): colocalizes with, ISS | located in, IEA
- tmed7 (transmembrane p24 trafficking protein 7): located in, IEA
- copg2 (coat protein complex I subunit gamma 2): located in, IEA
- kdelr3 (KDEL endoplasmic reticulum protein retention receptor 3): colocalizes with, ISS | located in, IEA
- copb1 (coat protein complex I subunit beta 1): located in, IEA
